# familial gestational hyperthyroidism

Organism: Xenopus laevis
Source: Alliance of Genome Resources disease annotations
Evidence codes: IEA electronic annotation

A hyperthyroidism that is characterized by promiscuous stimulation of the thyrotropin receptor by the excess chorionic gonadotropin and that has material basis in heterozygous mutation in the gene encoding the thyroid-stimulating hormone receptor (TSHR) on chromosome 14q31.

Associated genes (2):
- tshr.L (thyroid stimulating hormone receptor L homeolog): implicated via orthology, IEA based on TSHR (Hsa)
- tshr.S (thyroid stimulating hormone receptor S homeolog): implicated via orthology, IEA based on TSHR (Hsa)

Identifier: DOID:0081102
Parent terms: is a autosomal dominant disease; is a hyperthyroidism; is a Pregnancy Complications
